# inferior temporal gyrus, left, bank of the its

Organism: Homo sapiens
Source: Harmonizome dataset Allen Brain Atlas Adult Human Brain Tissue Gene Expression Profiles
Set type: tissue
Association: gene-tissue associations by differential expression of gene across tissues
Measurement: gene expression by microarray

High expression (25):
- MGP (matrix Gla protein)
- AQP4-AS1 (AQP4 antisense RNA 1)
- SP8 (Sp8 transcription factor)
- HHIPL2 (HHIP like 2)
- LIPH (lipase H)
- GOT1L1 (glutamic-oxaloacetic transaminase 1 like 1)
- PYDC2 (pyrin domain containing 2)
- BHMT (betaine--homocysteine S-methyltransferase)
- GLP2R (glucagon like peptide 2 receptor)
- TNFSF13B (TNF superfamily member 13b)
- SLC39A4 (solute carrier family 39 member 4)
- SLC22A9 (solute carrier family 22 member 9)
- LINC02880 (long independently transcribed non-coding RNA 2880)
- C2orf69 (chromosome 2 open reading frame 69)
- FGL1 (fibrinogen like 1)
- NPPA (natriuretic peptide A)
- PDZD2 (PDZ domain containing 2)
- NPTX2 (neuronal pentraxin 2)
- PRPH2 (peripherin 2)
- ERLEC1P1 (endoplasmic reticulum lectin 1 pseudogene 1)
- OAZ1 (ornithine decarboxylase antizyme 1)
- TSPOAP1 (TSPO associated protein 1)
- LTK (leukocyte receptor tyrosine kinase)
- ARL4A (ARF like GTPase 4A)
- IFT25 (intraflagellar transport 25)

Low expression (90):
ST14, ETV3, SFRP5, CD2, FRG2C, PRRX1, STARD7-AS1, SLC16A3, HSBP1L1, PROSER2, OR13H1, ARHGEF5, TBX21, SYNPO2L, CELA2A, OR52N4, DNAJB13, SLC13A2, ARVP6125, NR0B2, EFNA4, SLC17A3, POM121L4P, LRRC8E, FPGT,
OR11H12, CWC15, COL6A6, SLC5A5, PITX2, LTB4R2, ADAM29, DOK3, LINC01144, ASPSCR1, YIF1B, PRR23A, PICSAR, ZNF570, LOC388849, CLDN7, MUSK, SDR39U1, DTX2, NDUFS4, TMEM252, ANO7, POLR1G, CCDC78, DBX1,
THOC6, OR4F3, TPP2, DNAAF3, SMAGP, SLC35G1, NRG1, TBCEL, OXT, PHF7, TBX3, ZNF428, CORO1B, PRSS53, LY6G5C, TNFRSF12A, KRTAP12-4, REEP4, IZUMO1R, AMDHD1, TMEM207, HSPB2, LCN9, F2R, TRIOBP,
PMFBP1, C10orf53, C20orf181, FGF8, LOC401176, F10, KIR3DL1, PAX1, MS4A6E, PLAUR, OLFML1, C6orf47, NPC1L1, ADAM15, GPR157
